HPO Gene-Disease Associations
Organism: Homo sapiens
Source: Harmonizome
Phenotype-causing gene mutations of human phenotypes from disease knowledgebases

MKKS (hydrometrocolpos; Hydrometrocolpos is an accumulation of uterine and vaginal secretions as well as menstrual blood in the uterus and vagina. (Human Phenotype Ontology, HP_0030010))
CLDN16 (hypocitraturia; A lower than normal concentration of citrate(3-) in the urine. (Human Phenotype Ontology, HP_0012405))
AGA (aspartylglucosaminuria; OMIM mapping confirmed by DO. [SN]. (Human Disease Ontology, DOID_0050461))
CARD9, CLEC7A, TRAF3IP2 (onychomycosis; A fungal infection of the toenails or fingernails that tends to cause the nails to thicken, discolor, disfigure, and split. (Human Phenotype Ontology, HP_0012203))
CD40LG, IKBKG, NBN (dysgammaglobulinemia; A selective immunoglobulin deficiency disease that is caused by a reduction in some types of gamma globulins. (Human Disease Ontology, DOID_11702))
CUL3, KLHL3, WNK1, WNK4 (hyperchloremia; An abnormally increased chloride concentration in the blood. (Human Phenotype Ontology, HP_0011423))
SPTLC2 (dysesthesia; Abnormal sensations with no apparent physical cause that are painful or unpleasant. (Human Phenotype Ontology, HP_0012534))
GALE, GALK1, GALT, SKIC3 (galactosuria; Elevated concentration of galactose in the urine. (Human Phenotype Ontology, HP_0012023))
ALDOB, HPRT1, PRPS1 (hyperuricosuria; An abnormally high level of uric acid in the urine. (Human Phenotype Ontology, HP_0003149))
CHMP2B, POLG, TSC1 (astrocytosis; Proliferation of astrocytes in the area of a lesion of the central nervous system. (Human Phenotype Ontology, HP_0002446))
ALDH5A1, GCH1, PSAP, SLC9A6 (hyperkinesis; Motor hyperactivity with excessive movement of muscles of the body as a whole. (Human Phenotype Ontology, HP_0002487))
DBH (nocturia; Abnormally increased production of urine during the night leading to an unusually frequent need to urinate. (Human Phenotype Ontology, HP_0000017))
GATA2 (monocytopenia; An decreased number of circulating monocytes. (Human Phenotype Ontology, HP_0012312))
PIEZO2, PRDM5, ZNF469 (keratoglobus; Limbus-to-limbus corneal thinning, often greatest in the periphery, with globular protrusion of the cornea. (Human Phenotype Ontology, HP_0001119))
KRT14, SMARCAD1, TP63 (adermatoglyphia)
HMX1, LMX1B (microphakia; Abnormal smallness of the lens. (Human Phenotype Ontology, HP_0012376))
MAPT, PSEN1, SLITRK1, UBE2A (echolalia; A speech disorder that involves the automatic repetition of vocalizations made by another person. (Human Disease Ontology, DOID_4188))
COL1A1, COL1A2 (platybasia; A developmental malformation of the occipital bone and upper end of the cervical spine, in which the latter appears to have pushed the floor of the occipital bone upward such that there is an abnormal flattening of the skull base. (Human Phenotype Ontology, HP_0002691))
EBP, EFNB1 (hemiatrophy; Undergrowth of the limbs that affects only one side. (Human Phenotype Ontology, HP_0100556))
MOCS1, MOCS2, XDH (xanthinuria; A purine-pyrimidine metabolic disorder characterized by deficiency of xanthine oxidase, resulting in excretion of large amounts of xanthine in the urine and the formation of xanthine stones. (Human Disease Ontology, DOID_0060236))
POLG, TYMP (gastroparesis)
PCNT, SALL1 (pseudoepiphyses of the metacarpals; A pseudoepiphysis is a secondary ossification center distinct from the normal epiphysis. The normal metacarpal epiphyses are located at the distal ends of the metacarpal bones. Accessory epiphyses (which are also known as pseudoepiphyses) can also occasionally be observed at the proximal ends of the metacarpals, usually involving the 2nd metacarpal bone. (Human Phenotype Ontology, HP_0009193))
APOC2, G6PC1, GPIHBP1, LPL, SLC37A4 (lipemia retinalis; A creamy appearance of the retinal blood vessels that occurs when the concentration of lipids in the blood are extremely increased, with pale pink to milky white retinal vessels and altered pale reflexes from choroidal vasculature. (Human Phenotype Ontology, HP_0000660))
HMBS (dysuria; Painful or difficult urination. (Human Phenotype Ontology, HP_0100518))
ADAMTS13, SC5D (schistocytosis; The presence of an abnormal number of fragmented red blood cells (schistocytes) in the blood. (Human Phenotype Ontology, HP_0001981))
KCNJ1, SLC12A1 (hyperprostaglandinuria; An increased concentration of prostaglandin in the urine. (Human Phenotype Ontology, HP_0003527))
AQP2, ARNT2, AVPR2, DSG1, FGFR1 (hypernatremia; An abnormally increased sodium concentration in the blood. (Human Phenotype Ontology, HP_0003228))
CHRNA1, CHRND, CHRNG, TRPV4 (amyoplasia; Congenital lack of development of the muscles, which are then replaced by a mixture of dense fat and fibrous tissue. (Human Phenotype Ontology, HP_0003634))
EP300, EYA1, UBB (overbite; Maxillary teeth cover the mandibular teeth when biting to an increased degree. (Human Phenotype Ontology, HP_0011094))
ARG1, ASL, ASS1, SLC7A7, UMPS (oroticaciduria; A pyrimidine metabolic disorder that is characterized by an excessive secretion of orotic acid in urine. (Human Disease Ontology, DOID_0050833))
